Gene set: MP_LONG_LOWER_INCISORS
Species: Mus musculus
Database: MSigDB 2026.2.Mm, Mammalian Phenotype Ontology
Description: increased length or overgrowth of the lower set of long teeth that are the most anterior and prominent in the jaw
Exact source: MP:0030082

Members (5):
E330023G01Rik Foxn3 Npr2 Wwp2 Zmpste24
